GO term: positive regulation of protein ubiquitination
Species: Xenopus tropicalis
Database: Gene Ontology annotations
Description: Any process that activates or increases the frequency, rate or extent of the addition of ubiquitin groups to a protein.
Identifier: GO:0031398
Synonyms: up regulation of protein ubiquitination; up-regulation of protein ubiquitination; upregulation of protein ubiquitination
Parent terms: is a regulation of protein ubiquitination; is a positive regulation of protein modification by small protein conjugation or removal
Regulates: positively regulates protein ubiquitination
Child terms with annotated genes: positive regulation of ubiquitin-protein transferase activity (1); positive regulation of protein polyubiquitination (1)
Aspect: biological process
Evidence codes: IBA biological aspect of ancestor; IEA electronic annotation; ISS sequence or structural similarity

Genes annotated directly (4):
- klhl40 (kelch like family member 40): acts upstream of or within, ISS
- nlk.2 (nemo-like kinase, gene 2): acts upstream of or within, ISS
- sprtn (SprT-like N-terminal domain): acts upstream of or within, ISS
- wfs1 (Wolfram syndrome 1 (wolframin)): acts upstream of or within, IEA

Genes annotated directly: involved in, IBA (10):
birc7, commd1, phf23, LOC100490339, fbxo33, ndfip1, LOC100492519, ndfip2, LOC101733194, birc2

Further genes annotated to more specific terms (2):
- ube2s (ubiquitin conjugating enzyme E2 S)
- xiap (X-linked inhibitor of apoptosis)
